# primary ovarian insufficiency 1

Organism: Danio rerio
Source: Alliance of Genome Resources disease annotations
Evidence codes: IEA electronic annotation

A primary ovarian insufficiency that has material basis in premutations in the FMR1 gene on chromosome Xq27.3, within a region defined as POF1 (Xq26-q28).

Associated genes (1):
- fmr1 (fragile X messenger ribonucleoprotein 1): implicated via orthology, IEA based on FMR1 (Hsa)

Identifier: DOID:0080857
Synonyms: FMR1-related primary ovarian insufficiency; fragile X-associated primary ovarian insufficiency; Fragile X Premature Ovarian Failure; POF1; premature ovarian failure 1
Parent terms: is a X-linked monogenic disease; is a primary ovarian insufficiency
